# glomerulus vasculature development

Organism: Homo sapiens
Source: Gene Ontology annotations
Aspect: biological process
Evidence codes: IEA electronic annotation; ISS sequence or structural similarity

The biological process whose specific outcome is the progression of a glomerulus vasculature from an initial condition to its mature state. This process begins with the formation of the glomerulus vasculature and ends with the mature structure. The glomerulus vasculature is composed of the tubule structures that carry blood or lymph in the glomerulus.

Genes annotated directly (4):
- ANGPT2 (angiopoietin 2): involved in, ISS; IEA
- HES1 (hes family bHLH transcription factor 1): involved in, IEA
- ANGPT1 (angiopoietin 1): involved in, ISS
- TEK (TEK receptor tyrosine kinase): involved in, ISS

Further genes annotated to more specific terms (16):
EDN1, NOTCH1, PDGFRA, OSR1, AQP1, CD34, PECAM1, TCF21, PDGFB, PDGFRB, ACTA2, NOTCH3, BMP4, NOTCH2, EDNRA, EGR1

Identifier: GO:0072012
Parent terms: is a blood vessel development; is a kidney vasculature development; part of glomerulus development
Child terms with annotated genes: glomerular endothelium development (4); glomerulus vasculature morphogenesis (6); glomerular mesangium development (6); metanephric glomerulus vasculature development (7)
